Transcription factor: ZNF429 (zinc finger protein 429)
Species: Homo sapiens
Database: ChEA3 tissue library, cervix
Content: genes co-expressed with the factor in samples of this tissue

Co-expressed genes (300):
SPN, RP11-586D19.1, ATP6V0D2, TMEM130, INMT, ZNF273, LILRA6, ZNF567, BNIP3P37, C2orf92, SYP, IPO5P1, ZNF788P, ZNF793, C2orf81, IKZF3, FAM9C, ZNF383, ZC3H12D, ZNF724, CA6, ITIH5, ZNF713, AMD1P4, NMNAT1,
TMEM108, RP5-1000K24.2, FBXO27, MKNK1, MYO1F, SIGLEC10, SVOP, CABP4, CD8A, PRND, USHBP1, DOCK8-AS1, ZNF345, SCARF1, SP140L, CR1, PAK3, SCIMP, CSF3R, GTF2IRD2, APBB1IP, SLC11A1, CCDC30, TBC1D27P, FAM221A,
ZNF677, BAZ2B, PREX2, PDE4C, RAB21, FER1L5, RPS6P20, ENPP6, ATP1A4, STARD10, TNFSF14, ZNF829, KCNJ6, DLEC1, SCLT1, NLRC3, C8orf34, DDX50P1, ALOX5AP, CA5B, DZANK1, IRAG2, RSPH3, FAM151B, FAM157A,
IL5RA, RP13-93L13.2, AS3MT, SPATA17, SLC15A2, ZNF430, ZNF554, TTC7B, KCNG4, DEFA1, MMP25, GLB1L3, TLCD3B, RAMAC, WDR93, SNAPC1, TCF23, KCNA7, DOCK8, MITD1, LYPD5, HAMP, PLA2G4C, SLC7A7, PRSS27,
ZNF490, ZNF843, DDX25, ADRA1A, GPR65, ADCY2, OPRD1, SENP7, KLF8, WDR17, ZNF969P, VAV1, ST8SIA4, TMEM266, SLFN12L, ASPA, GABPB2, LILRB5, IL1R2, PABIR3, BTBD19, ZNF566, UBXN2A, NPFFR1, BNIP3P28,
ZNF747, ZNF20, KRT23, CFAP107, ZNF253, RPL21P44, CHST5, CPAMD8, TMEM154, ZNF487, PHACTR1, HMGN2P46, SSTR2, CATSPERG, DNAH7, FCRL2, KCNE3, IGHVII-30-43, TLR10, ZNF737, UPB1, GEMIN6, RUBCN, THAP9, DMC1,
DFFB, CXCL14, GCA, CA5A, PCDHA5, RASGRP3, ST3GAL6, ZNF99, MX2, ZBTB8B, LRRC36, CACNG2, KATNBL1, LRRC57, ZNF583, LY6G5C, ZNF43, FAM153CP, RP11-113I24.1, ACP7, PLEKHA3, ZNF382, C6orf141, SPACA9, SIGLEC14,
REXO1L1P, NCF4, MYL10, RPLP0P2, HCLS1, SLC60A1, DTWD2, CTD-2554C21.2, FRRS1L, AC024592.12, ZNF208, LILRA5, CYP3A43, LIMS3, MGC2752, EVI2B, SP140, CCL5, CRX, ZFR2, AL592183.1, PPM1K, ZNF880, CCDC24, SPPL2A,
SELL, MLANA, AC110926.4, TSLIG3C, CFAP221, CYTH4, RP11-229P13.2, TIPE3, RP11-288H12.3, DISP2, YIPF4, AP006285.1, AP006285.2, ZNF101, SYTL1, SLC24A4, AL360294.1, CNPY1, PGM5P2, CIRSR, CXCR2, XPNPEP3, GCNT4, KLRB1, CD34,
FYB1, FER1L4, MCF2L2, TRIM69, TRAC, CDKAL1, MNDA, ZNF708, CTB-134H23.3, TSLIG1, ANKRD44, ITGAX, TRAT1, ZNF790, FCGR3B, PNLIPRP1, ARHGAP15, ERCC4, OR7E94P, MAST1, FLI1, FGR, LIN28A, ZDHHC8BP, PPP5D1P,
MEFV, TMEM116, PTPN22, RP11-631M6.2, FNIP2, CTB-167G5.6, KCNJ15, CHST12, ATXN1, MYO9A, NAIP, CXCR2P1, UBTFL9, PIWIL2, SAG, OPA3, HRH2, MTFMT, CMTM2, LCP2, ORAI2, ELF5, ZNF835, AC009967.3, TRIM73,
ZNF264, CLEC2B, ABHD1, CD3D, CD22, HSD17B11, CLEC7A, NCALD, USP9Y, SENP2, BCDIN3D, FUT6, KCNJ2, HLA-DPB2, FPR1, GMFG, RP3-499B10.3, EFCAB12, IGSF6, FCGR1BP, PILRA, ZNF674, CFAP97D1, E2F3P2, PLBD1
